Msantd4
Mus musculus, miEAA, miRTarBase mature

microRNAs (5):
- mmu-miR-124-3p
- mmu-miR-17-5p
- mmu-miR-19b-3p
- mmu-miR-340-5p
- mmu-miR-425-5p
